# oligopeptidase activity

Organism: Rattus norvegicus
Source: Gene Ontology annotations
Aspect: molecular function
Evidence codes: IBA biological aspect of ancestor; IDA direct assay

Catalysis of the hydrolysis of a peptide bond in an oligopeptide, i.e. a molecule containing a small number (2 to 20) of amino acid residues connected by peptide bonds.

Genes annotated directly (5):
- Mme (membrane metallo-endopeptidase): enables, IDA PMID:3522576
- Ndel1 (nudE neurodevelopment protein 1-like 1): enables, IDA PMID:15728732
- Nln (neurolysin): enables, IDA PMID:7836437
- Prep (prolyl endopeptidase): enables, IBA
- Proc (protein C, inactivator of coagulation factors Va and VIIIa): enables, IDA PMID:1440533

Identifier: GO:0070012
Parent terms: is a endopeptidase activity
